TMEM154 (Homo sapiens): relations recorded in MSigDB transcription factor motif sets

TMEM154 has its expression controlled by ELF1; ETS2; FOXO4; GABPA; GABPB2; GATA4; HLF; MEIS1; NFIL3; PAX4.